ATP2B2 (Homo sapiens): relations recorded in curated interaction databases

ATP2B2 interacts with ABCB9 (IntAct/BioGRID) [PMID 28514442, 33961781]; ABCC10 (IntAct/BioGRID) [PMID 28514442, 33961781]; ABCC4 (IntAct/BioGRID) [PMID 28514442, 33961781]; ABCD1 (IntAct/BioGRID) [PMID 28514442, 33961781]; ABCD3 (BioGRID) [PMID 33961781]; ABCD4 (IntAct/BioGRID) [PMID 28514442]; ADAM7 (BioGRID) [PMID 33961781]; ADAMTS4 (IntAct/BioGRID) [PMID 28514442, 33961781]; ADORA2B (BioGRID) [PMID 33961781]; ALG10 (IntAct/BioGRID) [PMID 28514442, 33961781]; ALG8 (IntAct/BioGRID) [PMID 28514442]; APOD (IntAct/BioGRID) [PMID 28514442, 33961781]; ARL6IP1 (IntAct/BioGRID) [PMID 28514442, 33961781]; ASIC4 (BioGRID) [PMID 33961781]; ATG9A (IntAct/BioGRID) [PMID 28514442, 33961781]; ATP2B3 (IntAct/BioGRID) [PMID 28514442, 33961781]; ATP2B4 (IntAct/BioGRID) [PMID 17689535, 28514442, 33961781]; ATP9A (IntAct/BioGRID) [PMID 28514442]; AVPR2 (BioGRID) [PMID 33961781]; AZGP1 (IntAct/BioGRID) [PMID 28514442, 33961781]; B3GNT7 (BioGRID) [PMID 33961781]; BCAP31 (IntAct/BioGRID) [PMID 28514442, 33961781]; BSG (BioGRID) [PMID 33961781]; BTBD9 (IntAct/BioGRID) [PMID 28514442, 33961781]; BTNL9 (BioGRID) [PMID 33961781].
ATP2B2 interacts with C17orf78 (BioGRID) [PMID 33961781]; C19orf38 (BioGRID) [PMID 33961781]; C3orf18 (BioGRID) [PMID 33961781]; C4A (IntAct/BioGRID) [PMID 28514442, 33961781]; C5AR1 (BioGRID) [PMID 33961781]; CALCA (IntAct) [PMID 17689535]; CALM1 (BioGRID) [PMID 33961781]; CALM2 (BioGRID) [PMID 33961781]; CALM3 (BioGRID) [PMID 33961781]; CCR6 (BioGRID) [PMID 33961781]; CD300LB (BioGRID) [PMID 33961781]; CD79B (IntAct/BioGRID) [PMID 28514442, 33961781]; CD81 (IntAct) [PMID 32900848]; CD83 (IntAct/BioGRID) [PMID 28514442, 33961781]; CERS6 (IntAct/BioGRID) [PMID 28514442, 33961781]; CHSY1 (IntAct/BioGRID) [PMID 28514442, 33961781]; CLCN3 (BioGRID) [PMID 33961781]; CLEC12B (BioGRID) [PMID 33961781]; CLU (IntAct/BioGRID) [PMID 28514442, 33961781]; CMKLR1 (BioGRID) [PMID 33961781]; CMTM5 (BioGRID) [PMID 33961781]; CPT1A (BioGRID) [PMID 33961781]; CXCR4 (BioGRID) [PMID 33961781]; CYP2B6 (IntAct/BioGRID) [PMID 28514442, 33961781]; DECR2 (BioGRID) [PMID 33961781].
ATP2B2 interacts with DGAT1 (IntAct/BioGRID) [PMID 28514442, 33961781]; DGCR2 (BioGRID) [PMID 33961781]; DGUOK (BioGRID) [PMID 26186194]; DHRS7 (IntAct/BioGRID) [PMID 28514442, 33961781]; DHRS9 (IntAct/BioGRID) [PMID 26186194, 28514442]; DLG1 (BIND/IntAct/BioGRID/HPRD) [PMID 11274188]; DLG2 (BIND/BioGRID/HPRD) [PMID 11274188]; DLG3 (BioGRID) [PMID 11274188]; DLG4 (BIND/HPRD) [PMID 11274188]; DNAAF2 (BioGRID) [PMID 26186194]; DPH6 (IntAct/BioGRID) [PMID 26186194, 28514442, 33961781]; EDNRB (IntAct/BioGRID) [PMID 28514442, 33961781]; EFNB2 (IntAct/BioGRID) [PMID 26186194, 28514442, 33961781]; EIF2B2 (BioGRID) [PMID 33961781]; ENTPD7 (IntAct/BioGRID) [PMID 28514442, 33961781]; ERBIN (BioGRID) [PMID 15123239]; ERMP1 (IntAct/BioGRID) [PMID 28514442, 33961781]; ESYT2 (BioGRID) [PMID 33961781]; FAM174A (IntAct/BioGRID) [PMID 28514442, 33961781]; FAM53B (BioGRID) [PMID 27173435]; FAR2 (IntAct/BioGRID) [PMID 28514442, 33961781]; FPR2 (IntAct/BioGRID) [PMID 28514442, 33961781]; FZD10 (IntAct/BioGRID) [PMID 28514442, 33961781]; FZD2 (BioGRID) [PMID 33961781]; FZD7 (IntAct/BioGRID) [PMID 28514442, 33961781].
ATP2B2 interacts with GAL3ST2 (BioGRID) [PMID 33961781]; GALNT6 (IntAct/BioGRID) [PMID 28514442, 33961781]; GGH (BioGRID) [PMID 26186194]; GHDC (IntAct/BioGRID) [PMID 28514442, 33961781]; GINM1 (IntAct/BioGRID) [PMID 26186194, 28514442, 33961781]; GLB1L2 (IntAct/BioGRID) [PMID 28514442, 33961781]; GOLGA5 (IntAct/BioGRID) [PMID 28514442, 33961781]; GOLIM4 (IntAct/BioGRID) [PMID 28514442, 33961781]; GOLM1 (IntAct/BioGRID) [PMID 28514442, 33961781]; GPAM (IntAct/BioGRID) [PMID 28514442, 33961781]; GPM6A (BioGRID) [PMID 33961781]; GPR161 (IntAct/BioGRID) [PMID 28514442, 33961781]; GPR173 (BioGRID) [PMID 33961781]; GPR182 (BioGRID) [PMID 33961781]; GPR45 (BioGRID) [PMID 33961781]; GPR88 (BioGRID) [PMID 33961781]; GPR89A (IntAct/BioGRID) [PMID 28514442, 33961781]; GPR89B (BioGRID) [PMID 28514442, 33961781]; HCRTR2 (BioGRID) [PMID 33961781]; HLA-DQA1 (BioGRID) [PMID 26186194]; HLA-DRA (BioGRID) [PMID 26186194]; HSD17B1 (BioGRID) [PMID 33961781]; HSD17B6 (IntAct/BioGRID) [PMID 26186194, 28514442, 33961781]; HTR2C (IntAct/BioGRID) [PMID 28514442, 33961781]; HTR3A (IntAct/BioGRID) [PMID 28514442, 33961781].
ATP2B2 interacts with IFNL1 (IntAct/BioGRID) [PMID 28514442, 33961781]; IFNLR1 (BioGRID) [PMID 33961781]; IL1R2 (IntAct/BioGRID) [PMID 28514442, 33961781]; IL2RA (BioGRID) [PMID 33961781]; KIR2DL4 (BioGRID) [PMID 33961781]; KLRD1 (BioGRID) [PMID 33961781]; KRT73 (BioGRID) [PMID 33961781]; LAGE3 (BioGRID) [PMID 33961781]; LCLAT1 (IntAct/BioGRID) [PMID 28514442]; LEMD2 (IntAct/BioGRID) [PMID 28514442, 33961781]; LGALS8 (IntAct/BioGRID) [PMID 26186194, 28514442, 33961781]; LGR4 (BioGRID) [PMID 24639526]; LILRB4 (IntAct/BioGRID) [PMID 28514442, 33961781]; LPAR4 (IntAct/BioGRID) [PMID 28514442, 33961781]; LPCAT2 (BioGRID) [PMID 33961781]; LRRC25 (BioGRID) [PMID 33961781]; LYPD5 (BioGRID) [PMID 33961781]; MAOB (IntAct/BioGRID) [PMID 28514442, 33961781]; MPC2 (IntAct/BioGRID) [PMID 28514442, 33961781]; MUCL1 (IntAct/BioGRID) [PMID 28514442, 33961781]; MYH15 (BioGRID) [PMID 26344197]; NHERF2 (BIND/IntAct/HPRD) [PMID 11786550]; NIPAL1 (BioGRID) [PMID 33961781]; NPTN (BioGRID) [PMID 33961781]; NRM (IntAct/BioGRID) [PMID 28514442, 33961781].
ATP2B2 interacts with NUFIP1 (IntAct/BioGRID) [PMID 26186194, 28514442, 33961781]; OPALIN (BioGRID) [PMID 33961781]; OPRL1 (BioGRID) [PMID 33961781]; OSTC (IntAct/BioGRID) [PMID 28514442, 33961781]; P2RY8 (BioGRID) [PMID 33961781]; PCDHGA7 (BioGRID) [PMID 33961781]; PCDHGB1 (IntAct/BioGRID) [PMID 28514442, 33961781]; PCNX3 (IntAct/BioGRID) [PMID 28514442, 33961781]; PDZD11 (BIND/HPRD) [PMID 12763866]; PIBF1 (IntAct/BioGRID) [PMID 27173435]; PIGN (IntAct/BioGRID) [PMID 28514442, 33961781]; PIGO (IntAct/BioGRID) [PMID 28514442, 33961781]; PRKCA (HPRD) [PMID 1827443]; PRKN (BioGRID) [PMID 35256949]; PTGFR (IntAct/BioGRID) [PMID 26186194, 28514442, 33961781]; PTGIR (IntAct/BioGRID) [PMID 28514442, 33961781]; PTH2R (BioGRID) [PMID 33961781]; PTPRQ (IntAct) [PMID 27173435]; RAPGEF5 (IntAct/BioGRID) [PMID 28514442]; RHOT2 (IntAct/BioGRID) [PMID 28514442]; RXFP1 (BioGRID) [PMID 33961781]; RXYLT1 (IntAct/BioGRID) [PMID 28514442, 33961781]; S1PR1 (BioGRID) [PMID 33961781]; S1PR4 (BioGRID) [PMID 33961781]; SCARA3 (IntAct/BioGRID) [PMID 26186194, 28514442].
ATP2B2 interacts with SCRIB (IntAct) [PMID 29144123, 30126976]; SDF4 (IntAct/BioGRID) [PMID 26186194, 28514442, 33961781]; SLAMF1 (BioGRID) [PMID 26186194, 33961781]; SLAMF9 (BioGRID) [PMID 33961781]; SLC15A4 (IntAct/BioGRID) [PMID 28514442, 33961781]; SLC22A16 (IntAct/BioGRID) [PMID 28514442, 33961781]; SLC26A6 (IntAct/BioGRID) [PMID 28514442]; SLC2A5 (IntAct/BioGRID) [PMID 28514442, 33961781]; SLC38A9 (IntAct/BioGRID) [PMID 28514442]; SLC45A2 (IntAct/BioGRID) [PMID 28514442]; SLC47A1 (IntAct/BioGRID) [PMID 28514442]; SLC4A2 (IntAct/BioGRID) [PMID 28514442, 33961781]; SLC4A7 (IntAct/BioGRID) [PMID 28514442]; SNTA1 (BioGRID) [PMID 15123239]; SPACA1 (IntAct/BioGRID) [PMID 26186194, 28514442, 33961781]; SPRING1 (IntAct/BioGRID) [PMID 28514442, 33961781]; SQLE (IntAct/BioGRID) [PMID 28514442, 33961781]; SRPRB (IntAct/BioGRID) [PMID 26186194, 28514442, 33961781]; ST3GAL1 (IntAct/BioGRID) [PMID 28514442, 33961781]; STEAP3 (IntAct/BioGRID) [PMID 28514442, 33961781]; SYNGR1 (BioGRID) [PMID 33961781]; TACR3 (BioGRID) [PMID 33961781]; TAS1R2 (BioGRID) [PMID 33961781]; TAS2R7 (BioGRID) [PMID 26186194]; TIMM23 (IntAct/BioGRID) [PMID 28514442].
ATP2B2 interacts with TMEM134 (BioGRID) [PMID 33961781]; TMEM168 (IntAct/BioGRID) [PMID 28514442, 33961781]; TMEM39A (BioGRID) [PMID 33961781]; TMEM63A (IntAct/BioGRID) [PMID 28514442, 33961781]; TMEM63B (IntAct/BioGRID) [PMID 28514442, 33961781]; TNPO3 (IntAct/BioGRID) [PMID 28514442, 33961781]; TOR1A (IntAct/BioGRID) [PMID 28514442, 33961781]; TPST2 (BioGRID) [PMID 33961781]; TRABD (IntAct/BioGRID) [PMID 26186194, 28514442, 33961781]; TSPAN14 (BioGRID) [PMID 33961781]; TTYH1 (BioGRID) [PMID 33961781]; UBXN8 (BioGRID) [PMID 26389662]; UXS1 (IntAct/BioGRID) [PMID 28514442, 33961781]; VAC14 (IntAct/BioGRID) [PMID 28514442, 33961781]; VAV1 (IntAct/BioGRID) [PMID 28514442, 33961781]; VSIG4 (IntAct/BioGRID) [PMID 26186194, 28514442, 33961781]; YWHAE (IntAct) [PMID 16126729].